Disease: familial benign fleck retina
Species: Xenopus tropicalis
Database: Alliance of Genome Resources disease annotations
Description: A retinal disease characterized by a striking pattern of diffuse, yellow-white, fleck-like lesions extending to the far periphery of the retina but with no apparent visual or electrophysiologic deficits that has material basis in homozygous or compound heterozygous mutation in the PLA2G5 gene on chromosome 1p36.13.
Identifier: DOID:0111677
Synonyms: FAMILIAL BENIGN FLECKED RETINA; FRFB; PLA2G5-RELATED DISORDERS
Parent terms: is a autosomal recessive disease; is a retinal disease; is a Hereditary Eye Diseases
Evidence codes: IEA electronic annotation

Associated genes (1):
- pla2g2d (phospholipase A2 group IID): implicated via orthology, IEA based on PLA2G5 (Hsa)
